Organism: Mus musculus
Source: Enrichr library MGI Mammalian Phenotype 2017
Set type: genes associated with a phenotype

Genes (10):
- Lmna (lamin A)
- Rassf9 (Ras association (RalGDS/AF-6) domain family (N-terminal) member 9)
- Fgf5 (fibroblast growth factor 5)
- Gsdma3 (gasdermin A3)
- Tbk1 (TANK-binding kinase 1)
- C8ORF44-SGK3
- Dgat1 (diacylglycerol O-acyltransferase 1)
- Nsun2 (NOL1/NOP2/Sun domain family member 2)
- Clock (clock circadian regulator)
- Bmal1 (basic helix-loop-helix ARNT like 1)

Gene set: MP:0008858 abnormal hair cycle anagen phase
